GO term: neural precursor cell proliferation
Species: Bos taurus
Database: Gene Ontology annotations
Description: The multiplication or reproduction of neural precursor cells, resulting in the expansion of a cell population. A neural precursor cell is either a nervous system stem cell or a nervous system progenitor cell.
Identifier: GO:0061351
Parent terms: is a cell population proliferation
Child terms with annotated genes: neuroblast proliferation (7); cell proliferation in hindbrain (2); cell proliferation in forebrain (8); cell proliferation in midbrain (2); oligodendrocyte progenitor proliferation (1)
Aspect: biological process
Evidence codes: IEA electronic annotation; ISS sequence or structural similarity

Genes annotated directly (1):
- NDUFS2 (NADH:ubiquinone oxidoreductase core subunit S2): involved in, ISS

Genes annotated directly: involved in, IEA (6):
TRNP1 MELK HEATR1 BLOC1S2 TRIM3 EPHB1

Shown not to apply (1):
- KCTD13 (potassium channel tetramerization domain containing 13): involved in, ISS

Further genes annotated to more specific terms (16):
- PCM1 (pericentriolar material 1)
- NUMBL (NUMB like endocytic adaptor protein)
- DCT (dopachrome tautomerase)
- PLXNB2 (plexin B2)
- MIOS (meiosis regulator for oocyte development)
- ATF5 (activating transcription factor 5)
- EML1 (EMAP like 1)
- WNT2 (Wnt family member 2)
- SIX3 (SIX homeobox 3)
- AKNA (AT-hook transcription factor)
- SHH (sonic hedgehog signaling molecule)
- ARHGEF2 (Rho/Rac guanine nucleotide exchange factor 2)
- DIXDC1 (DIX domain containing 1)
- KIF14 (kinesin family member 14)
- WNT1 (Wnt family member 1)
- NUMB (NUMB endocytic adaptor protein)
